microRNA set: NAD+ binding (GO:0070403)
Species: Rattus norvegicus
Database: miEAA, GO Annotations indirect mature

microRNAs (6):
rno-miR-138-5p, rno-miR-140-5p, rno-miR-200a-3p, rno-miR-34a-5p, rno-miR-93-5p, rno-miR-9a-5p
